Gene list: abnormality of forearm bone
Species: Homo sapiens
Database: Harmonizome dataset HPO Gene-Disease Associations
Link: http://compbio.charite.de/hpoweb/showterm?id=HP:0040072
Set type: phenotype
Association: gene-phenotype associations by mapping disease genes to disease phenotypes
Measurement: association by data aggregation

Genes (140):
- IFITM5 (interferon induced transmembrane protein 5)
- TBX3 (T-box transcription factor 3)
- LMX1B (LIM homeobox transcription factor 1 beta)
- EIF4A3 (eukaryotic translation initiation factor 4A3)
- CANT1 (calcium activated nucleotidase 1)
- SOS1 (SOS Ras/Rac guanine nucleotide exchange factor 1)
- TPM2 (tropomyosin 2)
- PCNT (pericentrin)
- DYNC2H1 (dynein cytoplasmic 2 heavy chain 1)
- SF3B4 (splicing factor 3b subunit 4)
- FANCB (FA complementation group B)
- NOG (noggin)
- POR (cytochrome p450 oxidoreductase)
- GSC (goosecoid homeobox)
- GPC6 (glypican 6)
- EXT2 (exostosin glycosyltransferase 2)
- FGF10 (fibroblast growth factor 10)
- JAG1 (jagged canonical Notch ligand 1)
- COL2A1 (collagen type II alpha 1 chain)
- NIPBL (NIPBL cohesin loading factor)
- B4GALT7 (beta-1,4-galactosyltransferase 7)
- PTPN11 (protein tyrosine phosphatase non-receptor type 11)
- FANCA (FA complementation group A)
- HOXA11 (homeobox A11)
- SEMA3E (semaphorin 3E)
- COL11A1 (collagen type XI alpha 1 chain)
- ELN (elastin)
- TBX5 (T-box transcription factor 5)
- PIGT (phosphatidylinositol glycan anchor biosynthesis class T)
- CHD7 (chromodomain helicase DNA binding protein 7)
- RECQL4 (RecQ like helicase 4)
- IHH (Indian hedgehog signaling molecule)
- DLX3 (distal-less homeobox 3)
- LMBR1 (limb development membrane protein 1)
- MYH3 (myosin heavy chain 3)
- XYLT1 (xylosyltransferase 1)
- GTF2IRD1 (GTF2I repeat domain containing 1)
- MAP2K2 (mitogen-activated protein kinase kinase 2)
- HDAC8 (histone deacetylase 8)
- SLX4 (SLX4 structure-specific endonuclease subunit)
- RBM8A (RNA binding motif protein 8A)
- FKBP10 (FKBP prolyl isomerase 10)
- CHST3 (carbohydrate sulfotransferase 3)
- ZBTB16 (zinc finger and BTB domain containing 16)
- ZIC3 (Zic family zinc finger 3)
- BMPR1B (bone morphogenetic protein receptor type 1B)
- TBL2 (transducin beta like 2)
- NRAS (NRAS proto-oncogene, GTPase)
- SHOX (SHOX homeobox)
- CCNQ (cyclin Q)
- SMC1A (structural maintenance of chromosomes 1A)
- FGF9 (fibroblast growth factor 9)
- TWIST1 (twist family bHLH transcription factor 1)
- SALL4 (spalt like transcription factor 4)
- FANCM (FA complementation group M)
- CYP26B1 (cytochrome P450 family 26 subfamily B member 1)
- A2ML1 (alpha-2-macroglobulin like 1)
- FANCI (FA complementation group I)
- ERCC1 (ERCC excision repair 1, endonuclease non-catalytic subunit)
- RAF1 (Raf-1 proto-oncogene, serine/threonine kinase)
- CLIP2 (CAP-Gly domain containing linker protein 2)
- FGFR2 (fibroblast growth factor receptor 2)
- SCARF2 (scavenger receptor class F member 2)
- B2M (beta-2-microglobulin)
- ESCO2 (establishment of sister chromatid cohesion N-acetyltransferase 2)
- CHSY1 (chondroitin sulfate synthase 1)
- RBM10 (RNA binding motif protein 10)
- LIMK1 (LIM domain kinase 1)
- PTDSS1 (phosphatidylserine synthase 1)
- TGFB1 (transforming growth factor beta 1)
- AGA (aspartylglucosaminidase)
- KIF22 (kinesin family member 22)
- P3H1 (prolyl 3-hydroxylase 1)
- TBX15 (T-box transcription factor 15)
- RAD21 (RAD21 cohesin complex component)
- PALB2 (partner and localizer of BRCA2)
- TNNT3 (troponin T3, fast skeletal type)
- ERCC4 (ERCC excision repair 4, endonuclease catalytic subunit)
- FGFR1 (fibroblast growth factor receptor 1)
- PIEZO2 (piezo type mechanosensitive ion channel component 2)
- GTF2I (general transcription factor IIi)
- MIPOL1 (mirror-image polydactyly 1)
- SKI (SKI proto-oncogene)
- B3GAT3 (beta-1,3-glucuronyltransferase 3)
- MAP2K1 (mitogen-activated protein kinase kinase 1)
- KRAS (KRas proto-oncogene, GTPase)
- FLNA (filamin A)
- RIT1 (Ras like without CAAX 1)
- BRCA2 (BRCA2 DNA repair associated)
- LRP4 (LDL receptor related protein 4)
- CD96 (CD96 molecule)
- RPL26 (ribosomal protein L26)
- PITX1 (paired like homeodomain 1)
- CCDC8 (coiled-coil domain containing 8 subunit of 3M complex)
- PRKAR1A (protein kinase cAMP-dependent type I regulatory subunit alpha)
- KAT6B (lysine acetyltransferase 6B)
- SMC3 (structural maintenance of chromosomes 3)
- OBSL1 (obscurin like cytoskeletal adaptor 1)
- NOTCH2 (notch receptor 2)
- CUL7 (cullin 7)
- WNT7A (Wnt family member 7A)
- HOXD13 (homeobox D13)
- MMP9 (matrix metallopeptidase 9)
- DHCR7 (7-dehydrocholesterol reductase)
- FANCC (FA complementation group C)
- ATR (ATR checkpoint kinase)
- RFC2 (replication factor C subunit 2)
- GDF5 (growth differentiation factor 5)
- CHN1 (chimerin 1)
- FANCE (FA complementation group E)
- ASXL1 (ASXL transcriptional regulator 1)
- RAD51C (RAD51 paralog C)
- BHLHA9 (basic helix-loop-helix family member a9)
- FANCG (FA complementation group G)
- EXT1 (exostosin glycosyltransferase 1)
- FGFR3 (fibroblast growth factor receptor 3)
- FANCD2 (FA complementation group D2)
- COLEC11 (collectin subfamily member 11)
- FANCL (FA complementation group L)
- BCOR (BCL6 corepressor)
- MMP13 (matrix metallopeptidase 13)
- FLNB (filamin B)
- TBX22 (T-box transcription factor 22)
- TNNI2 (troponin I2, fast skeletal type)
- RAB3GAP2 (RAB3 GTPase activating non-catalytic protein subunit 2)
- BRIP1 (BRCA1 interacting DNA helicase 1)
- TRIP11 (thyroid hormone receptor interactor 11)
- SETBP1 (SET binding protein 1)
- CHRNG (cholinergic receptor nicotinic gamma subunit)
- RPS19 (ribosomal protein S19)
- MASP1 (MBL associated serine protease 1)
- PDE4D (phosphodiesterase 4D)
- COL27A1 (collagen type XXVII alpha 1 chain)
- BAZ1B (bromodomain adjacent to zinc finger domain 1B)
- BRAF (B-Raf proto-oncogene, serine/threonine kinase)
- DHODH (dihydroorotate dehydrogenase (quinone))
- B3GALT6 (beta-1,3-galactosyltransferase 6)
- CREBBP (CREB binding lysine acetyltransferase)
- NPR2 (natriuretic peptide receptor 2)
- FANCF (FA complementation group F)
